Gene set: RECOMBINANT INTERLEUKIN-8
Species: Homo sapiens
Database: Harmonizome dataset DGIdb Drug Targets 2026
Link: https://dgidb.org/results?searchType=drug&searchTerms=RECOMBINANT INTERLEUKIN-8
Set type: drug
Association: protein-drug associations by data aggregation and curation
Measurement: association by data aggregation

Genes (7):
- CCN1 (cellular communication network factor 1)
- CD55 (CD55 molecule (Cromer blood group))
- GYPA (glycophorin A (MNS blood group))
- FCGR3B (Fc gamma receptor IIIb)
- NRG1 (neuregulin 1)
- TGM2 (transglutaminase 2)
- FCGR3A (Fc gamma receptor IIIa)
